GO term: RNA polymerase I complex
Species: Homo sapiens
Database: Gene Ontology annotations
Description: RNA polymerase I, one of three nuclear DNA-directed RNA polymerases found in all eukaryotes, is a multisubunit complex; typically it produces rRNAs. Two large subunits comprise the most conserved portion including the catalytic site and share similarity with other eukaryotic and bacterial multisubunit RNA polymerases. The remainder of the complex is composed of smaller subunits (generally ten or more), some of which are also found in RNA polymerase III and others of which are also found in RNA polymerases II and III. Although the core is competent to mediate ribonucleic acid synthesis, it requires additional factors to select the appropriate template.
Identifier: GO:0005736
Synonyms: DNA-directed RNA polymerase I complex
Parent terms: is a DNA-directed RNA polymerase complex; is a nuclear protein-containing complex; part of nucleolus
Aspect: cellular component
Evidence codes: IBA biological aspect of ancestor; IDA direct assay; IEA electronic annotation; IPI physical interaction; TAS traceable author statement

Genes annotated directly (13):
- POLR1C (RNA polymerase I and III subunit C): part of, IDA PMID:34671025; IPI PMID:34887565; IDA PMID:36271492; TAS PMID:9540830; 2 more
- POLR1G (RNA polymerase I subunit G): part of, IDA PMID:16809778; IDA PMID:34671025; IPI PMID:34887565; IDA PMID:36271492; 2 more
- POLR1E (RNA polymerase I subunit E): part of, IDA PMID:16809778; IDA PMID:34671025; IPI PMID:34887565; IDA PMID:36271492; 2 more
- POLR2E (RNA polymerase II, I and III subunit E): part of, IDA PMID:34671025; IPI PMID:34887565; IDA PMID:36271492; IBA
- POLR1A (RNA polymerase I subunit A): part of, IDA PMID:34671025; IPI PMID:34887565; IDA PMID:36271492; IBA; 1 more
- POLR2L (RNA polymerase II, I and III subunit L): part of, IDA PMID:34671025; IPI PMID:34887565; IDA PMID:36271492; IBA
- POLR2K (RNA polymerase II, I and III subunit K): part of, IDA PMID:34671025; IPI PMID:34887565; IDA PMID:36271492; IBA
- POLR1F (RNA polymerase I subunit F): part of, IDA PMID:34671025; IPI PMID:34887565; IDA PMID:36271492; IBA
- POLR2H (RNA polymerase II, I and III subunit H): part of, IDA PMID:34671025; IPI PMID:34887565; IDA PMID:36271492; IBA
- POLR1H (RNA polymerase I subunit H): part of, IDA PMID:34671025; IPI PMID:34887565; IDA PMID:36271492; IBA
- POLR1D (RNA polymerase I and III subunit D): part of, IDA PMID:34671025; IPI PMID:34887565; IDA PMID:36271492; IBA; 1 more
- POLR1B (RNA polymerase I subunit B): part of, IDA PMID:34671025; IPI PMID:34887565; IDA PMID:36271492; IBA; 1 more
- POLR2F (RNA polymerase II, I and III subunit F): part of, IDA PMID:34671025; IPI PMID:34887565; IDA PMID:36271492; IBA
